pkb
Homo sapiens, Harmonizome dataset Phosphosite Textmining Biological Term Annotations

Set type: biological term
Association: protein-biological term associations by occurrence of biological term in abstracts of publications describing phosphosite on protein
Measurement: association by text-mining

Genes (87):
FOXO1 CLCN2 PTEN SGK3 FLNC PDE3B INSR BAD BTK TP53 PDPK1 PIKFYVE EIF4B RPS6KB1 MAPK1 AURKA EP300 FOXO4 IGF1R MAPK3 GABRB2 CHUK GSK3A EIF4EBP1 RPS6KA3
MAPK8 RPS6 CHEK1 CDKN1B CREB1 SGK1 MTOR EPOR LIMK1 TBC1D4 AKT3 SIK3 EEF2 MDM2 GSK3B IRS1 AKT2 RPS6KA5 KIT PRKCZ PHF20 TWIST1 MAP3K11 PFKFB2 PKN2
DLC1 CCDC88A FOXG1 NOS3 EIF2B5 PRKCE METTL1 NR4A1 SH2B2 HTT AKT1S1 SGK2 SRC AKT1 CFL1 PTK2 RAF1 GYS1 PRKCA THEM4 LIMK2 PKMYT1 PLCG1 ZFP36L1 BIRC5
FOXO6 FOXO3 EIF2S1 SLC2A4 TSC2 WNK1 MAPK14 EIF4G1 PRKCD RELA GAB2 SLC9A1
